Organism: Mus musculus
Source: miEAA, GO Annotations indirect mature

microRNAs (7):
- mmu-miR-324-3p
- mmu-miR-3064-3p
- mmu-miR-149-5p
- mmu-miR-15a-5p
- mmu-miR-34b-5p
- mmu-miR-425-5p
- mmu-miR-340-5p

microRNA set: regulation of exocyst localization (GO:0060178)
